MP_DECREASED_AIRWAY_RESPONSIVENESS
Mus musculus, MSigDB 2026.2.Mm, Mammalian Phenotype Ontology

less easily provoked into bronchoconstriction during bronchial provocation testing

Exact source: MP:0002335

Members (24):
- Calca (calcitonin/calcitonin-related polypeptide, alpha)
- Il10 (interleukin 10)
- Il5 (interleukin 5)
- Il17rb (interleukin 17 receptor B)
- Ccr1 (C-C motif chemokine receptor 1)
- Cox4i2 (cytochrome c oxidase subunit 4I2)
- Ngfr (nerve growth factor receptor (TNFR superfamily, member 16))
- Ltb4r1 (leukotriene B4 receptor 1)
- Serpinb3a (serine (or cysteine) peptidase inhibitor, clade B (ovalbumin), member 3A)
- Riox2 (ribosomal oxygenase 2)
- Il13ra1 (interleukin 13 receptor, alpha 1)
- Ccr2 (C-C motif chemokine receptor 2)
- Tnfaip6 (tumor necrosis factor alpha induced protein 6)
- C3ar1 (complement component 3a receptor 1)
- Card11 (caspase recruitment domain family, member 11)
- P2ry14 (purinergic receptor P2Y, G-protein coupled, 14)
- Gstcd (glutathione S-transferase, C-terminal domain containing)
- Cxcr2 (C-X-C motif chemokine receptor 2)
- Il33 (interleukin 33)
- Ifng (interferon gamma)
- Prkcq (protein kinase C, theta)
- Il4 (interleukin 4)
- Adora3 (adenosine A3 receptor)
- Kit (Kit proto-oncogene receptor tyrosine kinase)
